Epithelial-Mesenchymal Transition (EMT) during gastrulation
Homo sapiens, Harmonizome dataset Reactome Pathways 2024

Link: https://reactome.org/PathwayBrowser/#/R-HSA-9758919
Set type: pathway
Association: protein-pathway associations from curated pathways
Measurement: association by literature curation

Genes (7):
CDH1 TBXT OCLN FGFR1 CLDN7 EOMES SNAI1
